GO term: positive regulation of interleukin-1 production
Species: Xenopus tropicalis
Database: Gene Ontology annotations
Description: Any process that activates or increases the frequency, rate, or extent of interleukin-1 production.
Identifier: GO:0032732
Synonyms: positive regulation of IL-1 production; up regulation of interleukin-1 production; up-regulation of interleukin-1 production; upregulation of interleukin-1 production
Parent terms: is a positive regulation of cytokine production; is a regulation of interleukin-1 production
Regulates: positively regulates interleukin-1 production
Child terms with annotated genes: positive regulation of interleukin-1 beta production (2)
Aspect: biological process
Evidence codes: IEA electronic annotation

Genes annotated directly (3):
- panx3 (pannexin 3): acts upstream of or within, IEA
- panx2 (pannexin 2): acts upstream of or within, IEA
- panx1 (pannexin 1): acts upstream of or within, IEA

Further genes annotated to more specific terms (2):
p2rx7 p2rx7.2
